Frontal Epilepsy, Benign, Childhood
Homo sapiens, DisGeNET, curated associations

UMLS: C0393671
Class: Disease or Syndrome

Associated genes (4):
- CHRNA4 (cholinergic receptor nicotinic alpha 4 subunit): score 0.30; CTD; 3 papers
- CHRNB2 (cholinergic receptor nicotinic beta 2 subunit): score 0.30; CTD; 1 papers
- SLC4A10 (solute carrier family 4 member 10): score 0.30; CTD; 1 papers
- KCNT1 (potassium sodium-activated channel subfamily T member 1): score 0.30; CTD; 1 papers
